Organism: Danio rerio
Source: Alliance of Genome Resources disease annotations
Evidence codes: IEA electronic annotation

Associated genes (8):
- gc (GC vitamin D binding protein): implicated via orthology, IEA based on GC (Hsa)
- hbba2 (hemoglobin, beta adult 2): implicated via orthology, IEA based on HBB (Hsa)
- tlr3 (toll-like receptor 3): implicated via orthology, IEA based on TLR3 (Hsa)
- tlr7 (toll-like receptor 7): marker via orthology, IEA based on TLR7 (Hsa)
- tlr8a (toll-like receptor 8a): implicated via orthology, IEA based on TLR8 (Hsa) | marker via orthology, IEA based on TLR8 (Hsa)
- tlr8b (toll-like receptor 8b): implicated via orthology, IEA based on TLR8 (Hsa) | marker via orthology, IEA based on TLR8 (Hsa)
- vdra (vitamin D receptor a): implicated via orthology, IEA based on VDR (Hsa)
- vdrb (vitamin D receptor b): implicated via orthology, IEA based on VDR (Hsa)

Disease: severe COVID-19
A COVID-19 that is characterized by any of (1) Oxygen saturation < 90% on room air, (2) Respiratory rate > 30 breaths/min in adults and children > 5 years old, ≥ 60 breaths/min in children < 2 months old, ≥ 50 in children 2–11 months old, and ≥ 40 in children 1–5 years old, or (3) signs of severe respiratory distress (accessory muscle use, inability to complete full sentences, and, in children, very severe chest wall indrawing, grunting, central cyanosis, or presence of any other general danger signs.
Identifier: DOID:0081013
Synonyms: severe COVID19; severe SARS-CoV-2 infection
Parent terms: is a COVID-19
